spermatogenic failure 33
Homo sapiens, Alliance of Genome Resources disease annotations

A spermatogenic failure characterized by multiple morphologic abnormalities of the flagella resulting in immotile spermatozoa and infertility that has material basis in homozygous or compound heterozygous mutation in the WDR66 gene on chromosome 12q24.31.

Identifier: DOID:0111915
Synonyms: CFAP251-RELATED CONDITION; SPGF33
Parent terms: is a autosomal recessive disease; is a spermatogenic failure
Evidence codes: IAGP association of genotype and phenotype

Associated genes (1):
- CFAP251 (cilia and flagella associated protein 251): implicated, IAGP
